Gene set: abnormal percent body fat
Species: Mus musculus (genes given as human orthologs)
Database: Harmonizome dataset MPO Gene-Phenotype Associations
Description: more or less fat, relative to controls, as a percentage of total body weight (Mammalian Phenotype Ontology, MP_0005457)
Link: http://www.informatics.jax.org/searches/Phat.cgi?id=MP:0005457
Set type: phenotype
Association: gene-phenotype associations from phenotyping studies of knockout mice
Measurement: association by various assays depending on phenotype

Genes (126):
- IL1R1 (interleukin 1 receptor type 1)
- AKT1 (AKT serine/threonine kinase 1)
- HMGA2 (high mobility group AT-hook 2)
- PNRC2 (proline rich nuclear receptor coactivator 2)
- LDLR (low density lipoprotein receptor)
- DGAT1 (diacylglycerol O-acyltransferase 1)
- USH1C (USH1 protein network component harmonin)
- CLOCK (clock circadian regulator)
- BAZ1B (bromodomain adjacent to zinc finger domain 1B)
- PKNOX1 (PBX/knotted 1 homeobox 1)
- DLG2 (discs large MAGUK scaffold protein 2)
- KSR2 (kinase suppressor of ras 2)
- HTR2C (5-hydroxytryptamine receptor 2C)
- PTPN1 (protein tyrosine phosphatase non-receptor type 1)
- KMT5B (lysine methyltransferase 5B)
- GPR50 (G protein-coupled receptor 50)
- LMNA (lamin A/C)
- NHLH2 (nescient helix-loop-helix 2)
- LEPR (leptin receptor)
- IRS1 (insulin receptor substrate 1)
- RBL1 (RB transcriptional corepressor like 1)
- CEBPB (CCAAT enhancer binding protein beta)
- ASIP (agouti signaling protein)
- GPR12 (G protein-coupled receptor 12)
- BSX (brain specific homeobox)
- GPM6A (glycoprotein M6A)
- KAT6B (lysine acetyltransferase 6B)
- MARK2 (microtubule affinity regulating kinase 2)
- TERF2IP (TERF2 interacting protein)
- MRAP2 (melanocortin 2 receptor accessory protein 2)
- MC3R (melanocortin 3 receptor)
- MCHR1 (melanin concentrating hormone receptor 1)
- CDH23 (cadherin related 23)
- PIP4K2B (phosphatidylinositol-5-phosphate 4-kinase type 2 beta)
- APOE (apolipoprotein E)
- MAPK8 (mitogen-activated protein kinase 8)
- UMOD (uromodulin)
- MMP14 (matrix metallopeptidase 14)
- ADRA1B (adrenoceptor alpha 1B)
- MC4R (melanocortin 4 receptor)
- GPR39 (G protein-coupled receptor 39)
- MSTN (myostatin)
- XPNPEP1 (X-prolyl aminopeptidase 1)
- PDE3B (phosphodiesterase 3B)
- TCF7L2 (transcription factor 7 like 2)
- DUOX2 (dual oxidase 2)
- SLC25A30 (solute carrier family 25 member 30)
- CLPS (colipase)
- EIF2B5 (eukaryotic translation initiation factor 2B subunit epsilon)
- MTA1 (metastasis associated 1)
- GHR (growth hormone receptor)
- AKAP9 (A-kinase anchoring protein 9)
- PCNA (proliferating cell nuclear antigen)
- SDC3 (syndecan 3)
- GPR21 (G protein-coupled receptor 21)
- NPY1R (neuropeptide Y receptor Y1)
- IDUA (alpha-L-iduronidase)
- RGN (regucalcin)
- OPRM1 (opioid receptor mu 1)
- RDH16 (retinol dehydrogenase 16)
- PCK1 (phosphoenolpyruvate carboxykinase 1)
- DNAJC3 (DnaJ heat shock protein family (Hsp40) member C3)
- MC2R (melanocortin 2 receptor)
- PRKAR2B (protein kinase cAMP-dependent type II regulatory subunit beta)
- ZEB1 (zinc finger E-box binding homeobox 1)
- MYO6 (myosin VI)
- SLC30A7 (solute carrier family 30 member 7)
- CAMKK2 (calcium/calmodulin dependent protein kinase kinase 2)
- NCOR2 (nuclear receptor corepressor 2)
- CLTRN (collectrin, amino acid transport regulator)
- DLG4 (discs large MAGUK scaffold protein 4)
- COL2A1 (collagen type II alpha 1 chain)
- CHD7 (chromodomain helicase DNA binding protein 7)
- SLC25A21 (solute carrier family 25 member 21)
- NCOR1 (nuclear receptor corepressor 1)
- ARID5B (AT-rich interaction domain 5B)
- PNLIP (pancreatic lipase)
- ADIPOR2 (adiponectin receptor 2)
- PLIN1 (perilipin 1)
- TLR4 (toll like receptor 4)
- KPTN (kaptin, actin binding protein)
- ADRB3 (adrenoceptor beta 3)
- DDI2 (DDI proteasomal shuttling factor 2)
- GSK3A (glycogen synthase kinase 3 alpha)
- PPARGC1A (PPARG coactivator 1 alpha)
- CEP19 (centrosomal protein 19)
- CNR1 (cannabinoid receptor 1)
- AGPAT2 (1-acylglycerol-3-phosphate O-acyltransferase 2)
- DDR2 (discoidin domain receptor tyrosine kinase 2)
- GPR37 (G protein-coupled receptor 37)
- KLF3 (KLF transcription factor 3)
- NSUN2 (NOP2/Sun RNA methyltransferase 2)
- AR (androgen receptor)
- ADIPOR1 (adiponectin receptor 1)
- ARSB (arylsulfatase B)
- SAT1 (spermidine/spermine N1-acetyltransferase 1)
- GPAM (glycerol-3-phosphate acyltransferase, mitochondrial)
- PYY (peptide YY)
- FOXO1 (forkhead box O1)
- BCAT2 (branched chain amino acid transaminase 2)
- MYO7A (myosin VIIA)
- MOGAT2 (monoacylglycerol O-acyltransferase 2)
- SCD (stearoyl-CoA desaturase)
- CCL13 (C-C motif chemokine ligand 13)
- GNAS (GNAS complex locus)
- GRM8 (glutamate metabotropic receptor 8)
- TSN (translin)
- DUSP3 (dual specificity phosphatase 3)
- ADIPOQ (adiponectin, C1Q and collagen domain containing)
- DBN1 (drebrin 1)
- IL18 (interleukin 18)
- FTO (FTO alpha-ketoglutarate dependent dioxygenase)
- DOK1 (docking protein 1)
- CD36 (CD36 molecule (CD36 blood group))
- DRD3 (dopamine receptor D3)
- LEP (leptin)
- SERTAD2 (SERTA domain containing 2)
- BRS3 (bombesin receptor subtype 3)
- ARRDC3 (arrestin domain containing 3)
- CREBBP (CREB binding lysine acetyltransferase)
- MYSM1 (Myb like, SWIRM and MPN domains 1)
- PRLHR (prolactin releasing hormone receptor)
- SLC16A1 (solute carrier family 16 member 1)
- LRRN3 (leucine rich repeat neuronal 3)
- TNF (tumor necrosis factor)
- ESRRA (estrogen related receptor alpha)
